# CDP-diacylglycerol biosynthetic process

Organism: Aspergillus nidulans FGSC A4
Source: Gene Ontology annotations
Aspect: biological process
Evidence codes: IBA biological aspect of ancestor; IEA electronic annotation

The chemical reactions and pathways resulting in the formation of CDP-diacylglycerol, CDP-1,2-diacylglycerol, a substance composed of diacylglycerol in glycosidic linkage with cytidine diphosphate.

Genes annotated directly (2):
- ANIA_00716 (phosphatidate cytidylyltransferase): involved in, IBA; IEA
- cds1 (phosphatidate cytidylyltransferase): involved in, IBA; IEA

Identifier: GO:0016024
Synonyms: CDP-diacylglycerol anabolism; CDP-diacylglycerol biosynthesis; CDP-diacylglycerol formation; CDP-diacylglycerol synthesis
Parent terms: is a CDP-diacylglycerol metabolic process; is a glycerophospholipid biosynthetic process
